bent bone dysplasia syndrome 1
Drosophila melanogaster, Alliance of Genome Resources disease annotations

A bone remodeling disease characterized by poor mineralization of the calvarium, craniosynostosis, dysmorphic facial features, prenatal teeth, hypoplastic pubis and clavicles, osteopenia, and bent long bones that has material basis in heterozygous mutation in the FGFR2 gene on chromosome 10q26.

Identifier: DOID:0060992
Synonyms: BBDS1; FGFR2-related bent bone dysplasia; perinatal lethal bent bone dysplasia
Parent terms: is a autosomal dominant disease; is a Bent Bone Dysplasia Syndrome
Evidence codes: IEA electronic annotation

Associated genes (2):
- btl (breathless): implicated via orthology, IEA based on FGFR2 (Hsa)
- htl (heartless): implicated via orthology, IEA based on FGFR2 (Hsa)
